GO term: fibroblast growth factor receptor signaling pathway
Species: Canis lupus familiaris
Database: Gene Ontology annotations
Description: The series of molecular signals generated as a consequence of a fibroblast growth factor receptor binding to one of its physiological ligands.
Identifier: GO:0008543
Synonyms: FGF receptor signaling pathway; FGF receptor signalling pathway; FGFR signaling pathway; fibroblast growth factor receptor signalling pathway
Parent terms: is a cell surface receptor protein tyrosine kinase signaling pathway; part of cellular response to fibroblast growth factor stimulus
Aspect: biological process
Evidence codes: IBA biological aspect of ancestor; IEA electronic annotation; ISS sequence or structural similarity

Genes annotated directly (2):
- FGF19 (fibroblast growth factor 19): involved in, IEA; IBA
- FGF1 (fibroblast growth factor 1): involved in, IBA; IEA; ISS

Genes annotated directly: involved in, IBA (13):
FGF20, FGF5, FGF4, FGF17, FGF23, FGF9, FGF16, FGF21, FGF8, FGF10, FGF6, A0A8I3NHF3, FGF22

Genes annotated directly: involved in, IBA; IEA (6):
- FGF3 (fibroblast growth factor 3)
- KL (klotho)
- CHURC1 (churchill domain containing 1)
- SHCBP1 (SHC binding and spindle associated 1)
- FRS2 (fibroblast growth factor receptor substrate 2)
- FRS3 (fibroblast growth factor receptor substrate 3)

Genes annotated directly: involved in, IEA (14):
CEP57, CHRD, FGFR1, FGFR2, FGFR3, FGFR4, FGFRL1, FLRT1, FLRT2, FLRT3, IQGAP1, NOG, TBX2, TRIM71
